# acute necrotizing pancreatitis

Organism: Rattus norvegicus
Source: Rat Genome Database disease ontology annotations
Evidence codes: IDA direct assay; IEP expression pattern; IMP mutant phenotype; ISO sequence orthology

An acute pancreatitis that is characterized by one or more areas of necrosis in the pancreas with varying degree of involvement of the surrounding tissues or organ systems.

Genes annotated directly (38):
- Adcyap1 (adenylate cyclase activating polypeptide 1): IDA PMID:15702783
- Arg1 (arginase 1): IDA PMID:20697209
- Becn1 (beclin 1): IEP PMID:21926933
- Birc5 (baculoviral IAP repeat-containing 5): IEP PMID:12604914
- Btg2 (BTG anti-proliferation factor 2): IEP PMID:9712737
- C5 (complement C5): ISO PMID:11292607
- C5ar1 (complement C5a receptor 1): ISO PMID:11292607
- Calca (calcitonin-related polypeptide alpha): resistance, IDA PMID:19684430
- Casp3 (caspase 3): IEP PMID:18288275
- Ccl2 (C-C motif chemokine ligand 2): severity, IEP PMID:18642776 | treatment, IDA PMID:19050604
- Cd46 (CD46 molecule): severity, IEP PMID:16425382
- Cd59b (CD59b molecule): severity, IEP PMID:16425382
- Ctsb (cathepsin B): IEP PMID:17723883
- Cxcl1 (C-X-C motif chemokine ligand 1): IEP PMID:19818401
- Cxcl2 (C-X-C motif chemokine ligand 2): severity, IEP PMID:18642776
- Extl3 (exostosin-like glycosyltransferase 3): ISO from CTD PMID:16874863
- Icam1 (intercellular adhesion molecule 1): IEP PMID:20950211
- Il17a (interleukin 17A): IEP PMID:22990529
- Il1b (interleukin 1 beta): IEP PMID:22964727
- Il1rn (interleukin 1 receptor antagonist): ISO PMID:7736749
- Il6 (interleukin 6): IEP PMID:19050604 | treatment, IDA PMID:11780340
- Mif (macrophage migration inhibitory factor): IDA PMID:12612911
- Mmp2 (matrix metallopeptidase 2): IEP PMID:11590325
- Nfkbia (NFKB inhibitor alpha): treatment, IEP PMID:19174608
- Nos1 (nitric oxide synthase 1): treatment, IDA PMID:23300603
- Nos2 (nitric oxide synthase 2): IEP PMID:15257108
- Pdx1 (pancreatic and duodenal homeobox 1): IEP PMID:12210084
- Pthlh (parathyroid hormone-like hormone): ISO from CTD PMID:25035110
- Reg1a (regenerating family member 1 alpha): ISO from CTD PMID:16874863
- Rela (RELA proto-oncogene, NF-kB subunit): IEP PMID:18241655
- Selp (selectin P): IMP PMID:19451746
- Serpine1 (serpin family E member 1): IEP PMID:17446839 | disease progression, ISO PMID:15257107
- Serpinf2 (serpin family F member 2): IDA PMID:10423332
- Tacr1 (tachykinin receptor 1): IEP PMID:12857498
- Tbxas1 (thromboxane A synthase 1): IDA PMID:9700944
- Tlr2 (toll-like receptor 2): IEP PMID:16524509
- Tlr4 (toll-like receptor 4): IEP PMID:16524509
- Tlr9 (toll-like receptor 9): IEP PMID:18376319

Identifier: DOID:0080998
Synonyms: necrotizing pancreatitis
Parent terms: is a acute pancreatitis
